# prion loss: decreased

Organism: Saccharomyces cerevisiae S288C
Source: Saccharomyces Genome Database phenotype annotations

The conversion from the state of having prions to the state of being prion-free.

Genes whose perturbation gives this phenotype (6):
- ATG1 (serine/threonine protein kinase ATG1): null, classical genetics, DMSO-mediated prion curing PMID:32134970
- ATG4 (cysteine protease ATG4): null, classical genetics, DMSO-mediated prion curing PMID:32134970
- HSP104 (chaperone ATPase HSP104): overexpression, classical genetics, elevated temperature (37°C), weak stabilization of the prion state during heat stress PMID:22718905
- SIS1 (type II HSP40 co-chaperone SIS1): overexpression, classical genetics, elevated temperature (37°C), substantial stabilization of the prion state during heat stress PMID:22718905
- VPS30 (beclin 1): null, classical genetics, DMSO-mediated prion curing PMID:32134970
- YDJ1 (type I HSP40 co-chaperone YDJ1): reduction of function, classical genetics, 45% prion loss compared to 87% for wild-type PMID:28766406; reduction of function, classical genetics, 14% prion loss compared to 87% for wild-type PMID:28766406

Further genes annotated to more specific terms (2):
- BTN2 (Btn2p)
- CUR1 (Cur1p)

Child terms with annotated genes: prion loss: decreased (dimethyl sulfoxide) (2)
